adult head (part 1 of 6)
Drosophila melanogaster, Alliance of Genome Resources curated wild-type expression

Head of the adult organism.

Identifier: FBbt:00003007
Parent terms: is a head; is a adult tagma
Child terms with annotated genes: adult head segment (456); adult brain (1177); ocellar nerve (4); adult antennal nerve (10); adult pharyngeal nerve (3); accessory pharyngeal nerve (2); adult labial nerve (4); adult labial sensory neuron (27); adult maxillary nerve (3); adult external head (360); eye (358); head air sac (3); adult head sensillum (355); adult pericerebral fat mass (2); adult somatic muscle of head (10); adult labral nerve (1); adult frontal nerve (1)
Further genes annotated only to more specific terms: 715

Genes expressed here (4721):
- stw (straw): (adult stage, mass spec)
- CG7882: (adult stage, mass spec)
- CG11771: (adult stage, mass spec)
- Tsp42Ea: (adult stage, mass spec)
- Lip4: (adult stage, mass spec)
- CG9813: (adult stage, mass spec)
- Ote: (adult stage, mass spec)
- Sap-r: (adult stage, mass spec)
- tobi: (adult stage, mass spec)
- CG14613: (adult stage, mass spec)
- Best2: (adult stage, mass spec)
- GCC88: (adult stage, mass spec)
- Pdcd4: (adult stage, mass spec)
- CG17097: (adult stage, mass spec)
- Cbp53E: (adult stage, RT-PCR) PMID:26167908; (adult stage, mass spec)
- CG31872: (adult stage, mass spec)
- STUB1: (adult stage, mass spec)
- 5-HT2B: (adult stage, western) PMID:26974346
- Tsf1 (Transferrin 1): (adult stage, mass spec)
- Ror: (adult stage, mass spec)
- Cox10: (adult stage, mass spec)
- CG3040: (adult stage, mass spec)
- CG8841: (adult stage, mass spec)
- CG4701 (uncharacterized protein): (adult stage, mass spec)
- tral: (adult stage, mass spec)
- Mgat4a: (adult stage, mass spec)
- CG9717: (adult stage, mass spec)
- Cyp6a13: (adult stage, mass spec)
- cta: (adult stage, RT-PCR) PMID:20047983; (adult stage, mass spec)
- P5CDh1: (adult stage, mass spec)
- Cyp9c1: (adult stage, mass spec)
- Lrp4: (adult stage, mass spec)
- CG31769: (adult stage, mass spec)
- kek2: (adult stage, mass spec)
- yuri: (adult stage, western) PMID:18477609
- Kr-h2: (adult stage, mass spec)
- crq: (adult stage, mass spec)
- CG34284: (adult stage, mass spec)
- out: (adult stage, mass spec)
- CG42393: (adult stage, mass spec)
- CG8785: (adult stage, mass spec); (adult stage, northern) PMID:17443808
- side-V: (adult stage, mass spec)
- Ugt35B1: (adult stage, mass spec); (adult stage, northern) PMID:10187818
- lectin-29Ca: (adult stage, mass spec)
- Rab30: (adult stage, mass spec)
- CG6191: (adult stage, mass spec)
- RpL21: (adult stage, mass spec)
- CG12065: (adult stage, mass spec)
- CG42336: (adult stage, mass spec)
- ND-39: (adult stage, mass spec)
- RpL27A: (adult stage, mass spec); (adult stage, northern) PMID:9055824
- CG8531: (adult stage, mass spec)
- for: (adult stage, mass spec); (adult stage, western) PMID:23284741
- GAA1: (adult stage, mass spec)
- car: (adult stage, mass spec)
- CG13071: (adult stage, mass spec)
- Spg7: (adult stage, mass spec)
- ALiX: (adult stage, mass spec)
- Galphaf (G protein alpha subunit f): (adult stage, RT-PCR) PMID:20047983
- EMC10: (adult stage, mass spec)
- VhaAC39-2: (adult stage, mass spec)
- CG11703: (adult stage, mass spec)
- RpS11: (adult stage, mass spec)
- CtBP: (adult stage, mass spec)
- Sh: (adult stage, mass spec)
- ND-B18: (adult stage, mass spec)
- hop: (adult stage, mass spec)
- CG43783: (adult stage, mass spec)
- CNBP: (adult stage, mass spec)
- lic: (adult stage, mass spec)
- JhI-26: (adult stage, mass spec)
- Vmat: (adult stage, western) PMID:15849736; (adult stage, mass spec); 1 more
- CPT2: (adult stage, mass spec)
- Nplp3: (adult stage, mass spec)
- Pgd: (adult stage, mass spec)
- CG12268: (adult stage, mass spec)
- Arpc2: (adult stage, mass spec)
- Csas: (adult stage, mass spec)
- mRpS35: (adult stage, mass spec)
- Ugt317A1: (adult stage, mass spec)
- zda (zonda): (adult stage, mass spec)
- Vha26: (adult stage, mass spec)
- wrapper: (adult stage, mass spec)
- CG12617: (adult stage, mass spec)
- Sac1: (adult stage, mass spec)
- Npc2g (Niemann-Pick type C-2g): (adult stage, mass spec)
- fusl: (adult stage, mass spec)
- MAPk-Ak2: (adult stage, mass spec)
- prtp: (adult stage, mass spec)
- SrpRalpha: (adult stage, mass spec)
- na (narrow abdomen): (adult stage, mass spec)
- CG42711: (adult stage, mass spec)
- RpS26: (adult stage, mass spec)
- L2HGDH: (adult stage, mass spec)
- Nup54: (adult stage, mass spec)
- SdhBL (Succinate dehydrogenase, subunit B (iron-sulfur)-like): (adult stage, mass spec)
- CG33178: (adult stage, mass spec)
- Rab21: (adult stage, mass spec)
- Atet: (adult stage, mass spec)
- CNT2: (adult stage, mass spec)
- cni: (adult stage, mass spec)
- Vha100-1: (adult stage, mass spec)
- CG3226: (adult stage, mass spec)
- ey: (adult stage, RT-PCR) PMID:9159393
- Spn75F: (adult stage, mass spec)
- GstE1 (Glutathione S transferase E1): (adult stage, mass spec)
- Dcr-2: (adult stage, mass spec)
- CG17140: (adult stage, mass spec)
- Sras: (adult stage, mass spec)
- Task6: (adult stage, northern) PMID:17074048
- KCNQ (KCNQ potassium channel): (adult stage, mass spec)
- Mp20 (Muscle protein 20): (adult stage, mass spec)
- CG5608: (adult stage, mass spec)
- ArgRS: (adult stage, mass spec)
- CG42346: (adult stage, mass spec)
- CG32633: (adult stage, mass spec)
- CG42495: (adult stage, mass spec)
- CG42853: (adult stage, mass spec)
- Gpo3: (adult stage, mass spec)
- Cul5: (adult stage, mass spec)
- pug: (adult stage, mass spec)
- Abca3: (adult stage, mass spec)
- RpS29: (adult stage, mass spec)
- AIF (Apoptosis inducing factor): (adult stage, mass spec)
- Naa15-16: (adult stage, mass spec)
- CG32026: (adult stage, mass spec)
- mil (milkah): (adult stage, mass spec)
- RpS27: (adult stage, mass spec)
- sqd: (adult stage, mass spec)
- mod(mdg4): (adult stage, mass spec)
- Gli: (adult stage, mass spec)
- CG13887: (adult stage, mass spec)
- Reg-16: (adult stage, northern) PMID:8749395
- SelR: (adult stage, mass spec)
- anon-96Fb: (adult stage, northern) PMID:2276620
- shot: (adult stage, mass spec)
- CG17167 (uncharacterized protein): (adult stage, mass spec)
- Dh44-R1: (adult stage, mass spec)
- Git: (adult stage, mass spec)
- CG15533: (adult stage, mass spec)
- CG9951 (uncharacterized protein): (adult stage, mass spec)
- CG11200: (adult stage, mass spec)
- loopin-1: (adult stage, mass spec)
- Ttc19: (adult stage, mass spec)
- gammaCOP: (adult stage, mass spec)
- Cdc42: (adult stage, mass spec)
- GlcAT-P: (adult stage, mass spec)
- Ziz: (adult stage, mass spec)
- kar: (adult stage, mass spec)
- ApepP: (adult stage, mass spec)
- Scsalpha1: (adult stage, mass spec)
- KaiR1D: (adult stage, mass spec)
- CG2246: (adult stage, mass spec)
- Ggamma1: (adult stage, RT-PCR) PMID:20047983; (adult stage, northern) PMID:1372898
- PPO1 (Prophenoloxidase 1): (adult stage, mass spec)
- mRpS11: (adult stage, mass spec)
- mRpL28: (adult stage, mass spec)
- anne: (adult stage, mass spec)
- Rfk: (adult stage, mass spec)
- CG11608: (adult stage, mass spec)
- CG6293: (adult stage, mass spec)
- Sdb: (adult stage, mass spec)
- CG18507: (adult stage, mass spec)
- Wdr62 (WD repeat domain 62): (adult stage, mass spec)
- Vha14-1: (adult stage, mass spec); (adult stage, northern) PMID:8682310
- CG3078: (adult stage, mass spec)
- CG1552: (adult stage, mass spec)
- CG8320: (adult stage, mass spec)
- Ak1: (adult stage, mass spec)
- flw: (adult stage, mass spec)
- CG6067: (adult stage, mass spec)
- Sugb (Sugar baby): (adult stage, mass spec)
- DIP-gamma: (adult stage, mass spec)
- Vajk4 (Vajk4): (adult stage, mass spec)
- CG3036: (adult stage, mass spec)
- dyl (dusky-like): (adult stage, mass spec)
- CG32833: (adult stage, mass spec)
- nonA: (adult stage, mass spec)
- CG33181: (adult stage, mass spec)
- Rsph1: (adult stage, mass spec)
- Dgat2: (adult stage, mass spec)
- CG31522: (adult stage, mass spec)
- Hexo1: (adult stage, mass spec)
- Efhc1.1: (adult stage, mass spec)
- CG14857: (adult stage, mass spec)
- CG42795: (adult stage, mass spec)
- Ace: (adult stage, mass spec)
- Sec24AB: (adult stage, mass spec)
- Cont: (adult stage, mass spec)
- Irk1: (adult stage, mass spec)
- Afg3l2: (adult stage, mass spec)
- Adck5: (adult stage, mass spec)
- GILT1: (adult stage, mass spec)
- cyst: (adult stage, mass spec)
- Miga: (adult stage, mass spec)
- EMC2A (ER membrane protein complex subunit 2A): (adult stage, mass spec)
- Rap2l (Ras-associated protein 2-like): (adult stage, mass spec)
- CG12301: (adult stage, mass spec)
- Nmda1: (adult stage, mass spec)
- CG32945: (adult stage, mass spec)
- Sytalpha: (adult stage, mass spec)
- mahe: (adult stage, mass spec)
- CG13747: (adult stage, mass spec)
- Qsox2: (adult stage, mass spec)
- Mob2: (adult stage, mass spec)
- Tl: (adult stage, mass spec)
- CG6878: (adult stage, mass spec)
- CG9331: (adult stage, mass spec)
- Psi (P-element somatic inhibitor): (adult stage, mass spec)
- CG42514: (adult stage, mass spec)
- ATPCL (ATP citrate lyase): (adult stage, mass spec)
- Syp: (adult stage, western) PMID:23213441; (adult stage, mass spec)
- Serinc: (adult stage, mass spec)
- VAChT: (adult stage, mass spec)
- Sps1: (adult stage, mass spec)
- CG9689: (adult stage, mass spec)
- tmod: (adult stage, western) PMID:11739412; (adult stage, mass spec)
- Eph: (adult stage, mass spec)
- Sfp84E: (adult stage, mass spec)
- CG31674 (uncharacterized protein): (adult stage, mass spec)
- CG7564: (adult stage, mass spec)
- Grx1: (adult stage, mass spec)
- mEFTs: (adult stage, mass spec)
- CG17660: (adult stage, mass spec)
- Obp99c: (adult stage, mass spec)
- Not3: (adult stage, mass spec)
- AMPKalpha: (adult stage, mass spec)
- Ssadh: (adult stage, mass spec)
- vig2: (adult stage, mass spec)
- Npl4: (adult stage, mass spec)
- Fkbp39: (adult stage, mass spec)
- rdgBbeta: (adult stage, mass spec)
- CG7920: (adult stage, mass spec)
- gish: (adult stage, immunohistochemistry) PMID:20826312; (adult stage, mass spec)
- CG10581: (adult stage, mass spec)
- jus: (adult stage, in situ reporter) PMID:28082408; (adult stage, mass spec)
- Fpps: (adult stage, mass spec)
- CG11893: (adult stage, mass spec)
- CG14805 (uncharacterized protein): (adult stage, mass spec)
- moody: (adult stage, mass spec)
- stmA: (adult stage, mass spec)
- CG32795: (adult stage, mass spec)
- PICK1: (adult stage, western) PMID:19757495
- CG11149: (adult stage, mass spec)
- CG9953: (adult stage, mass spec)
- Csp: (adult stage, mass spec); (adult stage, northern) PMID:2129171
- Cyp6d2: (adult stage, mass spec)
- Uro (Urate oxidase): (adult stage, mass spec)
- Slmap: (adult stage, mass spec)
- alpha-PheRS: (adult stage, mass spec)
- LpR2: (adult stage, mass spec)
- hob: (adult stage, mass spec)
- CD98hc: (adult stage, mass spec)
- Oatp33Ea: (adult stage, mass spec)
- fdl: (adult stage, mass spec)
- wake: (adult stage, western) PMID:24631345
- CG5746: (adult stage, mass spec)
- Prp6: (adult stage, mass spec)
- CG7222: (adult stage, mass spec)
- exu: (adult stage, mass spec)
- Ehbp1: (adult stage, mass spec)
- PNPase: (adult stage, mass spec)
- Rab18: (adult stage, mass spec)
- twr (twisted bristles roughened eye): (adult stage, mass spec)
- sgl: (adult stage, mass spec)
- Remo: (adult stage, mass spec)
- G6P: (adult stage, mass spec)
- CG6565: (adult stage, mass spec)
- Golgin84: (adult stage, mass spec)
- BNIP3: (adult stage, mass spec)
- cype: (adult stage, mass spec)
- Usp14: (adult stage, mass spec)
- Spt-I: (adult stage, mass spec)
- CG8850: (adult stage, northern) PMID:17443808
- CG12035: (adult stage, mass spec)
- Rsph4a: (adult stage, mass spec)
- MsR1 (Myosuppressin receptor 1): (adult stage, mass spec)
- clu: (adult stage, mass spec)
- cn: (adult stage, mass spec)
- mri: (adult stage, RT-PCR) PMID:17486548
- Gpdh1: (adult stage, mass spec)
- CG5676: (adult stage, mass spec)
- Slc25A46b: (adult stage, mass spec)
- ninaB: (adult stage, mass spec); (adult stage, RT-PCR) PMID:17344064
- CG31418: (adult stage, mass spec)
- Obp56g (Odorant-binding protein 56g): (adult stage, mass spec)
- Vha100-5: (adult stage, mass spec)
- Itpr: (adult stage, mass spec)
- spoon: (adult stage, mass spec)
- Mpv17: (adult stage, mass spec)
- NtR: (adult stage, mass spec)
- CROT: (adult stage, mass spec)
- CG44325: (adult stage, mass spec)
- Ubc4: (adult stage, mass spec)
- sw: (adult stage, mass spec)
- Xport-A: (adult stage, western) PMID:22099462; (adult stage, mass spec)
- r-l: (adult stage, mass spec)
- dia: (adult stage, mass spec)
- RpL34b: (adult stage, mass spec)
- hoka: (adult stage, mass spec)
- Paf-AHalpha (Platelet-activating factor acetylhydrolase alpha): (adult stage, mass spec)
- CG5510: (adult stage, mass spec)
- Tsp66E: (adult stage, mass spec)
- MSBP: (adult stage, mass spec)
- CG6094: (adult stage, mass spec)
- GstD3: (adult stage, mass spec)
- RnrL: (adult stage, mass spec)
- lncRNA:mimi: (adult stage, transcript expression) PMID:36170367
- Mctp: (adult stage, mass spec)
- bif: (adult stage, northern) PMID:9271427; (adult stage, mass spec)
- RpS3A: (adult stage, mass spec)
- Pdhb: (adult stage, mass spec)
- Tm2: (adult stage, mass spec)
- Mlc1: (adult stage, mass spec); (adult stage, western) PMID:3106119
- alpha-Man-Ib: (adult stage, mass spec)
- eEF5: (adult stage, mass spec)
- Tpr2: (adult stage, mass spec)
- Sxl (Sex lethal): (adult stage, mass spec)
- Surf1: (adult stage, mass spec)
- CG3640: (adult stage, mass spec)
- CG14646: (adult stage, mass spec)
- AP-1-2beta (Adaptor Protein complex 1/2, beta subunit): (adult stage, mass spec)
- CG6225: (adult stage, mass spec)
- Rpt4: (adult stage, mass spec)
- CG14971: (adult stage, mass spec)
- Sec10: (adult stage, mass spec)
- CG31678 (uncharacterized protein): (adult stage, mass spec)
- CG5937: (adult stage, mass spec)
- PIG-Wa: (adult stage, mass spec)
- Ent3: (adult stage, mass spec)
- CG15522: (adult stage, mass spec)
- gammaSnap1: (adult stage, mass spec)
- Tsp42Eq: (adult stage, mass spec)
- Ciao1: (adult stage, mass spec)
- CG13920: (adult stage, mass spec)
- Hrb87F: (adult stage, mass spec)
- UBL3: (adult stage, mass spec)
- Sgp: (adult stage, mass spec)
- Pax: (adult stage, mass spec)
- dally: (adult stage, mass spec)
- CG32199: (adult stage, mass spec)
- Rbcn-3A: (adult stage, mass spec)
- rin: (adult stage, mass spec)
- mgl: (adult stage, mass spec)
- side-VII: (adult stage, mass spec)
- GluRIB: (adult stage, mass spec)
- CG33502: (adult stage, mass spec)
- PRL-1: (adult stage, mass spec)
- CG3009: (adult stage, mass spec)
- mRpS2: (adult stage, mass spec)
- CG30159: (adult stage, mass spec)
- Pepck1: (adult stage, mass spec)
- Qsox4: (adult stage, mass spec)
- CG10338: (adult stage, mass spec)
- btz: (adult stage, mass spec)
- alpha-Est8: (adult stage, mass spec); (day 1 of adulthood, northern) PMID:12974951
- CG18547: (adult stage, mass spec)
- CG44245: (adult stage, mass spec)
- tko: (adult stage, mass spec)
- Wdr59: (adult stage, mass spec)
- CG8187: (adult stage, mass spec)
- didum: (adult stage, mass spec)
- betaTub97EF: (adult stage, mass spec)
- Rpn6 (Regulatory particle non-ATPase 6): (adult stage, mass spec)
- heph: (adult stage, mass spec)
- CG32939: (adult stage, mass spec)
- Liprin-alpha (Liprin-alpha): (adult stage, mass spec)
- Jabba: (adult stage, mass spec)
- S2P: (adult stage, mass spec)
- mt:ND6: (adult stage, mass spec)
- RpS5a: (adult stage, mass spec)
- CG30355 (uncharacterized protein): (adult stage, mass spec)
- Tre1 (Trapped in endoderm 1): (adult stage, mass spec)
- RpL32: (adult stage, mass spec)
- CG4752: (adult stage, mass spec)
- mRpS34: (adult stage, mass spec)
- CG7460: (adult stage, mass spec)
- sip3: (adult stage, mass spec)
- Spn27A: (adult stage, mass spec)
- mbo (members only): (adult stage, mass spec)
- norpA (no receptor potential A): (adult stage, western) PMID:8340420; (adult stage, western) PMID:23352167; 4 more
- Shmt: (adult stage, mass spec)
- PGRP-LB: (adult stage, mass spec)
- dec: (adult stage, mass spec)
- Stip1: (adult stage, mass spec)
- NLaz: (adult stage, mass spec)
- Pebp1: (adult stage, mass spec)
- CG5191: (adult stage, mass spec)
- subdued (subdued): (adult stage, mass spec)
- DnaJ-60: (adult stage, mass spec)
- Lamp1: (adult stage, mass spec)
- CG17776: (adult stage, mass spec)
- CG11883: (adult stage, mass spec)
- CaMKI (Calcium/calmodulin-dependent protein kinase I): (adult stage, mass spec)
- IleRS-m: (adult stage, mass spec)
- EMC7: (adult stage, mass spec)
- Agpat3: (adult stage, mass spec)
- CG9459: (adult stage, mass spec)
- CG2736: (adult stage, mass spec)
- CG31207: (adult stage, mass spec); (adult stage, northern) PMID:12435630
- Ugt316A1 (UDP-glycosyltransferase family 316 member A1): (adult stage, mass spec)
- CG8405: (adult stage, mass spec)
- Ufd1: (adult stage, mass spec)
- Cyp12a5 (Cytochrome P450 12a5): (adult stage, mass spec)
- CG15772: (adult stage, mass spec)
- Cyp6t1: (adult stage, mass spec)
- DAT: (adult stage, mass spec); (adult stage, RT-PCR) PMID:11125028; 1 more
- Hsp60B: (adult stage, mass spec)
- Cam: (adult stage, mass spec)
- eIF5: (adult stage, mass spec)
- Jhbp14 (Juvenile hormone binding protein 14): (adult stage, northern) PMID:12435630
- Pal2: (adult stage, mass spec)
- kumpel: (adult stage, mass spec)
- mRpL37: (adult stage, mass spec)
- par-6: (adult stage, mass spec)
- CG7453 (uncharacterized protein): (adult stage, mass spec)
- Naglu: (adult stage, mass spec)
- Mayo: (adult stage, mass spec)
- mtt: (adult stage, mass spec)
- Ank (Ankyrin): (adult stage, mass spec)
- CG45049: (adult stage, mass spec)
- PI31 (Proteasome inhibitor 31 kDa): (adult stage, mass spec)
- Con: (adult stage, mass spec)
- msn: (adult stage, mass spec)
- kirre: (adult stage, mass spec)
- CG9062: (adult stage, mass spec)
- Ptpa: (adult stage, mass spec)
- tamo: (adult stage, mass spec)
- mlt: (adult stage, mass spec)
- Ppox: (adult stage, mass spec)
- CG13014: (adult stage, mass spec)
- Uros1: (adult stage, mass spec)
- CG6724 (uncharacterized protein): (adult stage, mass spec)
- tank: (adult stage, RT-PCR) PMID:23658154
- Lipt2: (adult stage, mass spec)
- rdog: (adult stage, mass spec)
- CG11980: (adult stage, mass spec)
- alpha-Est10: (adult stage, mass spec); (day 1 of adulthood, northern) PMID:12974951
- Adi1: (adult stage, mass spec)
- cpo: (adult stage, mass spec)
- C3G: (adult stage, mass spec)
- Grp170: (adult stage, mass spec)
- Nup93-1: (adult stage, mass spec)
- RpL30 (Ribosomal protein L30): (adult stage, mass spec)
- Sur: (adult stage, RT-PCR) PMID:16882722
- CG9265: (adult stage, mass spec)
- slmb: (adult stage, mass spec)
- Bem46: (adult stage, mass spec)
- shv: (adult stage, mass spec)
- Sk2: (adult stage, mass spec)
- CG13248: (adult stage, mass spec); (adult stage, northern) PMID:17443808
- SLC5A11: (adult stage, mass spec)
- EMC1: (adult stage, mass spec)
- CG7739: (adult stage, mass spec)
- dpr8 (defective proboscis extension response 8): (adult stage, mass spec)
- Fum2: (adult stage, mass spec)
- yip7: (adult stage, mass spec)
- GstT2: (adult stage, mass spec)
- Menl-1: (adult stage, mass spec)
- CG4822: (adult stage, mass spec)
- CG42367: (adult stage, mass spec)
- Sarm: (adult stage, mass spec)
- CG8708: (adult stage, mass spec)
- CG30349: (adult stage, mass spec)
- Acp53C14a: (adult stage, mass spec)
- Prat2: (adult stage, mass spec)
- salt: (adult stage, mass spec)
- CG8475: (adult stage, mass spec)
- OXA1L: (adult stage, mass spec)
- hig: (adult stage, mass spec)
- Rab5: (adult stage, mass spec)
- CG41128 (uncharacterized protein): (adult stage, mass spec)
- Calx: (adult stage, mass spec); (adult stage, northern) PMID:9294196
- CG2930: (adult stage, mass spec)
- Syx16 (Syntaxin 16): (adult stage, mass spec)
- Dscam2: (adult stage, mass spec)
- CG14817: (adult stage, mass spec)
- mon2 (monensin sensitivity 2): (adult stage, mass spec)
- CG17242: (adult stage, mass spec)
- mIF3: (adult stage, mass spec)
- ATPsynGL: (adult stage, mass spec)
- Mnn1: (adult stage, mass spec)
- Tmem43 (Transmembrane protein 43): (adult stage, mass spec)
- Orct: (adult stage, mass spec)
- tty: (adult stage, mass spec)
- CG6465 (uncharacterized protein): (adult stage, mass spec)
- Usp32: (adult stage, mass spec)
- CG12171: (adult stage, mass spec)
- betaGlu (beta glucuronidase): (adult stage, mass spec)
- Gss2: (adult stage, mass spec)
- CG3603: (adult stage, mass spec)
- Syb: (adult stage, northern) PMID:2560644; (adult stage, mass spec)
- CG6602: (adult stage, mass spec)
- ClC-a: (adult stage, mass spec)
- Ebp (Ejaculatory bulb protein): (adult stage, mass spec)
- sordd1: (adult stage, mass spec)
- qtc: (adult stage, RNA in situ) PMID:10747058; (adult stage, mass spec)
- Jhbp12: (adult stage, mass spec)
- CG31200: (adult stage, mass spec)
- CG15706: (adult stage, mass spec)
- PlexB: (adult stage, mass spec)
- CG11309: (adult stage, mass spec)
- AP-2mu: (adult stage, mass spec)
- CG15093: (adult stage, mass spec)
- SLC22A: (adult stage, mass spec)
- Nsf2: (adult stage, mass spec)
- RpL36A: (adult stage, mass spec)
- ND-MLRQ: (adult stage, mass spec)
- spir: (adult stage, mass spec)
- Ptp10D: (adult stage, mass spec)
- Hsp27 (Heat shock protein 27): (adult stage, mass spec)
- CG32564: (adult stage, mass spec)
- CG10041: (adult stage, mass spec)
- CG5002: (adult stage, mass spec)
- l(2)gd1: (adult stage, mass spec)
- Ktch: (adult stage, mass spec)
- Acp65Aa: (adult stage, mass spec)
- Cpr: (adult stage, mass spec)
- Pi3K92E: (adult stage, mass spec)
- loj: (adult stage, mass spec)
- Idgf5: (adult stage, mass spec)
- Gfat2: (adult stage, mass spec)
- Nrg: (adult stage, mass spec)
- Pdp1: (adult stage, RT-PCR) PMID:19726650; (adult stage, western) PMID:19726650; 1 more
- Mhcl: (adult stage, mass spec)
- CG6805: (adult stage, mass spec)
- kek5: (adult stage, mass spec)
- spin: (adult stage, mass spec)
- mRpL9: (adult stage, mass spec)
- CG31195: (adult stage, mass spec)
- Alg13: (adult stage, mass spec)
- eRF3: (adult stage, mass spec)
- RpL13A: (adult stage, mass spec)
- CG6962: (adult stage, mass spec)
- Agxt (Alanine-glyoxylate aminotransferase): (adult stage, mass spec)
- CG6299: (adult stage, mass spec)
- Galphaq: (adult stage, mass spec); (adult stage, RT-PCR) PMID:20047983; 3 more
- His2B: (adult stage, mass spec)
- COX7A: (adult stage, mass spec)
- ref(2)P: (adult stage, mass spec)
- CG12025 (uncharacterized protein): (adult stage, mass spec)
- CG2065: (adult stage, mass spec)
- stumps: (adult stage, mass spec)
- CG6149: (adult stage, mass spec)
- CanA1: (adult stage, mass spec)
- Pex23: (adult stage, mass spec)
- CG1545: (adult stage, mass spec)
- ple: (adult stage, RT-PCR) PMID:7929381; (adult stage, mass spec); 2 more
- Octbeta2R: (adult stage, mass spec)
- cd: (adult stage, mass spec)
- blp: (adult stage, mass spec)
- CG8834: (adult stage, mass spec)
- CG11790: (adult stage, mass spec)
- CG6071: (adult stage, mass spec)
- CG6006: (adult stage, mass spec)
- CG1090: (adult stage, mass spec)
- pHCl-1: (adult stage, mass spec)
- Pp2B-14D: (adult stage, mass spec)
- yellow-b (yellow-b): (adult stage, northern) PMID:10772900; (adult stage, mass spec)
- Ufm1: (adult stage, mass spec)
- CG18259: (adult stage, mass spec)
- CG2224 (uncharacterized protein): (adult stage, mass spec)
- PIG-G: (adult stage, mass spec)
- CG7785: (adult stage, mass spec)
- Usp30: (adult stage, mass spec)
- Jheh2: (adult stage, mass spec)
- Sfp24Bb: (adult stage, mass spec)
- Pex19: (adult stage, mass spec)
- inaC: (adult stage, mass spec)
- CG15099: (adult stage, mass spec)
- mys: (adult stage, mass spec)
- FucTA: (adult stage, mass spec)
- tud: (adult stage, mass spec)
- Kdsr: (adult stage, mass spec)
- Rop: (adult stage, mass spec)
- shi: (adult stage, mass spec); (adult stage, transcript expression) PMID:1828536
- COX7AL: (adult stage, mass spec)
- NKAIN: (adult stage, mass spec)
- Srp68: (adult stage, mass spec)
- CG13319: (adult stage, mass spec)
- CG8314: (adult stage, mass spec)
- NUCB1: (adult stage, mass spec)
- aqrs: (adult stage, mass spec)
- CG34357: (adult stage, mass spec)
- bug: (adult stage, mass spec)
- botv: (adult stage, mass spec)
- CG9175: (adult stage, mass spec)
- lt (light): (adult stage, mass spec)
- Mdr65: (adult stage, mass spec)
- ced-6: (adult stage, mass spec)
- Prosbeta4: (adult stage, mass spec)
- ACXB: (adult stage, mass spec)
- Stt3B: (adult stage, mass spec)
- RtcB: (adult stage, mass spec)
- mRpL41: (adult stage, mass spec)
- Tom7 (Translocase of outer membrane 7): (adult stage, mass spec)
- Brr2: (adult stage, mass spec)
- Ugt305A1: (adult stage, mass spec)
- MagR: (adult stage, mass spec)
- sni: (adult stage, mass spec)
- Ctl1: (adult stage, mass spec)
- Mpi: (adult stage, mass spec)
- porin: (adult stage, mass spec)
- UQCR-Q: (adult stage, mass spec)
- Idgf3: (adult stage, mass spec)
- pr: (adult stage, northern) PMID:8846895
- rdhB: (pharate adult stage P10, western) PMID:22399771; (pharate adult stage P12(i), western) PMID:22399771; 13 more
- CG7791: (adult stage, mass spec)
- Prosalpha4: (adult stage, mass spec)
- CG1941: (adult stage, mass spec)
- CG9570: (adult stage, mass spec)
- Moe: (adult stage, mass spec)
- Nap1: (adult stage, mass spec)
- RhoL (Rho-like): (adult stage, mass spec)
- sws: (adult stage, mass spec); (adult stage, northern) PMID:2123349
- Khc: (adult stage, mass spec)
- Cmtr1: (adult stage, mass spec)
- cpa: (adult stage, mass spec)
- ND-19: (adult stage, mass spec)
- CG32032: (adult stage, mass spec)
- Pdxk: (adult stage, mass spec)
- Ak2 (Adenylate kinase 2): (adult stage, mass spec)
- Hs3st-A: (adult stage, mass spec)
- COX6AL: (adult stage, mass spec)
- metro: (adult stage, mass spec)
- Chd64: (adult stage, mass spec)
- CG34188: (adult stage, mass spec)
- Dpm3: (adult stage, mass spec)
- GC1: (adult stage, RT-PCR) PMID:23850633; (adult stage, mass spec)
- Dgk: (adult stage, mass spec)
- Rme-8: (adult stage, mass spec)
- sea: (adult stage, mass spec)
- mTTF: (adult stage, mass spec)
- eEF1beta: (adult stage, mass spec)
- CG11920 (uncharacterized protein): (adult stage, mass spec)
- RhoGAP71E: (adult stage, mass spec)
- Agpat2: (adult stage, mass spec)
- CabP23: (adult stage, western) PMID:2123095
- Polr2C: (adult stage, mass spec)
- CG4849: (adult stage, mass spec)
- beta4GalT7: (adult stage, mass spec)
- Rbp: (adult stage, mass spec)
- ND-49L: (adult stage, mass spec)
- Syx17: (adult stage, mass spec)
- naz: (adult stage, mass spec)
- SK: (adult stage, mass spec)
- Fs(2)Ket: (adult stage, mass spec)
- wry: (adult stage, mass spec)
- CG10477: (adult stage, mass spec)
- ATPsyndelta: (adult stage, mass spec)
- CG9436: (adult stage, mass spec)
- ScsbetaA: (adult stage, mass spec)
- Cyt-c-d: (adult stage, northern) PMID:2987802
- RpL18: (adult stage, mass spec)
- CG9512: (adult stage, mass spec)
- Ldsdh1: (adult stage, mass spec)
- CG31075: (adult stage, mass spec)
- Tspo: (adult stage, mass spec)
- Mitofilin: (adult stage, mass spec)
- CG2964: (adult stage, mass spec)
- SmB (Small ribonucleoprotein particle protein SmB): (adult stage, mass spec)
- CG7881: (adult stage, mass spec)
- CG10026 (uncharacterized protein): (adult stage, mass spec)
- sns: (adult stage, mass spec)
- Tsp97E: (adult stage, mass spec)
- Sdc: (adult stage, mass spec)
- CG3529: (adult stage, mass spec)
- ifc: (adult stage, mass spec)
- Coq3: (adult stage, mass spec)
- Tctp: (adult stage, mass spec)
- Srp54: (adult stage, mass spec)
- Mtr4: (adult stage, mass spec)
- Gal: (adult stage, mass spec)
- mrva: (adult stage, mass spec)
- glob1: (adult stage, mass spec); (adult stage, western) PMID:12048208
- VhaAC45RP: (adult stage, mass spec)
- Nost: (adult stage, mass spec)
- CG5377: (adult stage, mass spec)
- Reg-19: (adult stage, northern) PMID:8749395
- InR: (adult stage, mass spec)
- eIF4E1: (adult stage, mass spec)
- CG42816: (adult stage, mass spec)
- CG4408: (adult stage, mass spec)
- par-1 (par-1): (adult stage, mass spec)
- Marc (Mitochondrial amidoxime reducing component): (adult stage, mass spec)
- Idgf1: (adult stage, mass spec)
- SPoCk: (adult stage, mass spec)
- bb8: (adult stage, mass spec)
- PGRP-LA: (adult stage, mass spec); (adult stage, RT-PCR) PMID:23922788
- alpha-Spec: (adult stage, mass spec)
- ThrRS: (adult stage, mass spec)
- CG4984: (adult stage, mass spec)
- NAT1: (adult stage, mass spec)
- CG32069: (adult stage, mass spec)
- CG43737: (adult stage, mass spec)
- Arpc4: (adult stage, mass spec)
- CG3788: (adult stage, mass spec)
- Reg-5: (adult stage, northern) PMID:8749395
- mt:CoII: (adult stage, mass spec)
- Ubc7: (adult stage, mass spec)
- Est-6: (adult stage, mass spec)
- mts: (adult stage, mass spec)
- CG13252: (adult stage, mass spec)
- DNaseII: (adult stage, mass spec)
- nocte: (adult stage, mass spec)
- Ugt36E1: (adult stage, mass spec)
- gas: (adult stage, mass spec)
- SmydA-9: (adult stage, mass spec)
- bmm: (adult stage, mass spec)
- vanin-like: (adult stage, mass spec)
- CG5265 (uncharacterized protein): (adult stage, mass spec)
- Balat (Beta-alanine transporter): (adult stage, mass spec)
- RpS18: (adult stage, mass spec)
- ATPsynbeta: (adult stage, mass spec)
- Mo25: (adult stage, mass spec)
- Rab10: (adult stage, mass spec)
- shg: (adult stage, mass spec)
- eIF3d1: (adult stage, mass spec)
- CG30427: (adult stage, mass spec)
- Timp: (adult stage, mass spec)
- uex: (adult stage, mass spec)
- Mccc2: (adult stage, mass spec)
- AANATL7: (adult stage, mass spec)
- Pkc98E: (adult stage, mass spec)
- CG11655: (adult stage, mass spec)
- CG11151: (adult stage, mass spec)
- RpL26: (adult stage, mass spec)
- CG33934 (uncharacterized protein): (adult stage, mass spec)
- RpS19a: (adult stage, mass spec)
- Nrt: (adult stage, mass spec)
- jbug: (adult stage, mass spec)
- Coq8: (adult stage, mass spec)
- CG10859: (adult stage, mass spec)
- Tim23: (adult stage, mass spec)
- Smvt: (adult stage, mass spec)
- CG9747 (uncharacterized protein): (adult stage, mass spec)
- RpLP0: (adult stage, mass spec)
- CG31121: (adult stage, mass spec)
- TwdlT: (adult stage, mass spec)
- Baldspot: (adult stage, mass spec)
- tow: (adult stage, mass spec)
- fry: (adult stage, mass spec)
- ttm2: (adult stage, mass spec)
- CG31933: (adult stage, mass spec)
- HisT (Histamine transporter): (adult stage, mass spec)
- CG1998: (adult stage, mass spec)
- Dhc98D: (adult stage, mass spec)
- Glyp (Glycogen phosphorylase): (adult stage, mass spec)
- Edem2 (ER degradation enhancer, mannosidase alpha-like 2): (adult stage, mass spec)
- SREBP: (adult stage, mass spec)
- CG14450: (adult stage, mass spec)
- tst: (adult stage, mass spec)
- Letm1: (adult stage, mass spec)
- CG10508: (adult stage, mass spec)
- Efr: (adult stage, mass spec)
- Hrb27C: (adult stage, mass spec)
- smid: (adult stage, mass spec)
- Mtl: (adult stage, mass spec)
- Acp1: (adult stage, mass spec); (adult stage, RNA in situ) PMID:7875368
- Vha100-3: (adult stage, mass spec)
- CG6195: (adult stage, mass spec)
- CG18304: (adult stage, mass spec)
- apolpp: (adult stage, mass spec)
- Vha100-4: (adult stage, mass spec)
- ValRS-m: (adult stage, mass spec)
- CG33639 (uncharacterized protein): (adult stage, mass spec)
- Mvk: (adult stage, mass spec)
- Ugt302E1: (adult stage, mass spec)
- Top2: (adult stage, mass spec)
- vkg: (adult stage, mass spec)
- Pbp135: (adult stage, protein function)
- Hcs: (adult stage, mass spec)
- Hsc70-2: (adult stage, mass spec)
- Acn: (adult stage, mass spec)
- Cyp6d4: (adult stage, mass spec)
- CG7781: (adult stage, mass spec)
- Dhc64C: (adult stage, mass spec)
- Klc: (adult stage, mass spec)
- Hsp68: (adult stage, mass spec)
- GCS2beta: (adult stage, mass spec)
- faf: (adult stage, mass spec)
